Organism: Homo sapiens
Source: Alliance of Genome Resources disease annotations
Evidence codes: IAGP association of genotype and phenotype

Associated genes (2):
- AKR1C2 (aldo-keto reductase family 1 member C2): implicated, IAGP
- AKR1C4 (aldo-keto reductase family 1 member C4): implicated, IAGP

Disease: 46,XY sex reversal 8
A 46 XY sex reversal characterized by an XY karyotype, phenotypically female genitalia and failure to develop secondary sexual characteristics at puberty including menstruation that has material basis in homozygous or compound heterozygous mutation in the AKR1C2 gene on chromosome 10p15.1.
Identifier: DOID:0111773
Synonyms: 46,XY DISORDER OF SEX DEVELOPMENT DUE TO TESTICULAR 17,20-DESMOLASE DEFICIENCY; male pseudohermaphroditism due to deficiency of testicular 17,20-desmolase; SRXY8; TDD
Parent terms: is a autosomal recessive disease; is a 46,XY complete gonadal dysgenesis
